Organism: Mus musculus
Source: miEAA, GO Annotations indirect mature

microRNAs (42):
mmu-miR-1195, mmu-miR-203-3p, mmu-miR-466f-3p, mmu-miR-712-5p, mmu-let-7e-5p, mmu-miR-1946b, mmu-miR-665-3p, mmu-miR-759, mmu-miR-3079-5p, mmu-miR-3473c, mmu-miR-202-5p, mmu-miR-466o-3p, mmu-miR-425-5p, mmu-miR-27a-3p, mmu-miR-466b-3p, mmu-miR-182-5p, mmu-miR-343, mmu-miR-1199-5p, mmu-miR-5135, mmu-miR-124-3p, mmu-miR-3089-5p, mmu-miR-298-5p, mmu-miR-145a-5p, mmu-miR-292a-5p, mmu-miR-124-5p,
mmu-miR-466m-3p, mmu-miR-24-3p, mmu-miR-466c-3p, mmu-miR-804, mmu-miR-139-5p, mmu-miR-1946a, mmu-miR-706, mmu-miR-3082-5p, mmu-miR-3097-5p, mmu-miR-466p-3p, mmu-miR-125a-3p, mmu-miR-1b-5p, mmu-miR-202-3p, mmu-miR-709, mmu-miR-290a-5p, mmu-miR-546, mmu-miR-541-5p

microRNA set: intestinal epithelial structure maintenance (GO:0060729)
